Gene list: RIAR(WBbt:0003958)
Species: Caenorhabditis elegans
Database: WormEnrichr library Anatomic Associations WormBase 2018
Set type: genes associated with an anatomical structure

Genes (19):
- acc-2 (Acetylcholine-gated chloride channel subunit acc-2)
- dop-2 (Dopamine receptor 2)
- eat-4 (Major facilitator superfamily (MFS) profile domain-containing protein;putative vesicular glutamate transporter eat-4)
- frpr-4 (G-protein coupled receptors family 1 profile domain-containing protein)
- gcy-2 (pseudo)
- glr-2 (Glutamate receptor 2)
- gpa-14 (Guanine nucleotide-binding protein alpha-14 subunit)
- ins-3 (putative insulin-like peptide beta-type 3)
- ins-4 (putative insulin-like peptide beta-type 1)
- madd-4 (Protein madd-4)
- magi-1 (Guanylate kinase;Membrane-associated guanylate kinase, WW and PDZ domain-containing protein 2;PDZ domain-containing protein)
- mig-10 (Abnormal cell migration protein 10)
- nlp-22 (Neuropeptide-Like Protein)
- ser-1 (G-protein coupled receptors family 1 profile domain-containing protein)
- ser-2 (G-protein coupled receptors family 1 profile domain-containing protein;Tyramine receptor Ser-2)
- tax-6 (Serine/threonine-protein phosphatase 2B catalytic subunit)
- ttx-7 (Inositol monophosphatase ttx-7)
- unc-46 (Lysosome-associated membrane glycoprotein 5)
- unc-5 (Netrin receptor unc-5)
